Pan-endothelial cell, Lung
Mus musculus, CellMarker 2.0

Papers: Defining the role of pulmonary endothelial cell heterogeneity in the response to acute lung injury. eLife 2020 (PMID 32091393) | Single cell transcriptomic analysis of murine lung development on hyperoxia-induced damage. Nature communications 2021 (PMID 33692365) | Generation of Pulmonary Endothelial Progenitor Cells for Cell-based Therapy Using Interspecies Mouse-Rat Chimeras. American journal of respiratory and critical care medicine 2021 (PMID 33705684)
Tissue: Lung
Condition: normal

Marker genes (2):
- Cdh5 (cadherin 5): experiment (PMID 33705684)
- Pecam1 (platelet/endothelial cell adhesion molecule 1): reported as Pecam; experiment (PMID 32091393, 33692365, 33705684)
